microRNA set: RNA polymerase III general transcription initiation factor binding (GO:0001025)
Species: Mus musculus
Database: miEAA, GO Annotations indirect mature

microRNAs (2):
mmu-miR-34b-5p, mmu-miR-7b-5p
